Organism: Homo sapiens
Source: ChEA3 tissue library, adipose
Content: genes co-expressed with the factor in samples of this tissue

Co-expressed genes (300):
RBBP4P2, PTMAP5, CYP4F2, SLC12A5, SEPTIN7P6, KRT18P4, PCBP2P1, RP11-275F13.3, UBE2L4, TUBA3D, CTC-250P20.2, AL365273.1, RPS4XP16, FRMPD3, MYB, KRT8P46, TSSK1B, UGT1A6, NCOR1P1, MYCN, PTENP1, RP11-1036E20.7, R3HDM2P2, KHDRBS2, AC018735.1,
SCN3A, CYP4F23P, ENHO, ESRRAP2, TUBBP5, TAC4, OVOL1, KRT6C, TMEM184A, SMCO4, LYPD8, AC097523.3, KCNN2, LRP4, GAD1, MC1R, RP5-1099D15.1, TIAM2, KCNJ10, SLC6A19, MT3, OAZ2, ATP13A4, RAB3A, ABHD16A,
PAIP2, FOXD3, CHTOP, NKD1, BMS1P12, PDXDC2P, PTMAP2, YTHDF3, TUBA4A, AL078584.1, AC243587.1, HMGN2P5, CTTNBP2NL, RAB28P5, IRF6, PCBP2, RBFOX1, HHATL, CLCA1, BMS1P4, CTD-2666L21.1, SLC6A17, GOLGA8DP, PPIEL, CLCA4,
ATRNL1, KRT8P33, SYT13, EPN3, RP3-370M22.8, TMEM61, PPP1R9B, FIGNL2, FSTL5, PSPC1P1, SYNJ2BP-COX16, KRT8P3, UGT2B7, RP11-643G16.4, KCNJ13, PPP1R2, SPECC1L-ADORA2A, VPS11, AC092835.2, MYOT, ABCB1, SYT16, HLA-K, MGAM2, KCNJ4,
STRIP1, NAA60, ANKFN1, CA7, APOA4, RBM4B, ADAMTS17, HNRNPA1L3, KRTAP5-2, RP11-340E6.1, RAB40AL, EEF1DP2, CLVS2, SLC17A6, FAM25A, SPTLC1P1, PTMAP4, RP11-343C2.7, CYP4A26P, PPP1R2P1, RP11-454P7.3, RP11-474N8.9, CEACAM20, AF001550.9, DEFB109B,
GLUD1P6, HCG22, CYP4A27P, AC025263.3, RP3-465N24.5, ALPI, RP11-613H2.1, RP11-605P22.1, ANKRD18CP, GPR79P, KRT18P12, ENPP7P3, SPINK7, UGT2B17, FAM3D, CPLX3, FAM25BP, CALML3, C3orf85, HMGN2P38, DEFB131A, RP11-193F5.4, TUBA1A, CTC-295J13.3, RP11-157L3.6,
GIMD1, RP11-433C9.3, PFN1P3, MRPL42P4, MATN1, RP11-15B24.3, SERTM2, RP11-123K3.4, KCNK4, DASS-23B5.1, UBE2L2, RP3-391O22.3, COX7BP2, TDH, ZCCHC12, GRM5, DPPA2P4, AC004381.8, RP11-672F9.1, RP11-84A14.6, RP11-404P21.9, RP11-508N22.9, RP11-303G3.6, RP11-392E22.5, SERPINA15P,
RP11-403I13.4, HNRNPA1P7, NBPF5P, MRPL35P3, DEFA6, ZNF705A, OR52H2P, PDE4DIPP4, TRGV1, CEP164P1, ANTXRLP1, SLC39A12, AC144568.4, RP11-6B6.3, CTD-2285G11.1, AC055876.1, SIGLEC22P, ZP3RP, DEFB109A, RP1-37E16.12, RP11-403I13.9, RP11-96L14.7, RP11-343C2.9, DDN, RFPL1,
ENPP7P4, HMGB3P20, RP11-382B18.5, RP13-210D15.4, CSPG4P5, RPS9P1, MT1X, CHRM1, RP11-23J9.6, OR6F1, CTD-2313N18.7, CTD-2207L17.1, ARSLP1, LGALS9DP, AC000095.12, AC007228.8, LY6D, RP4-614O4.11, RP11-402G3.5, AC007272.3, HSFY2, CTD-2547E10.6, IFITM4P, GLYCAM1, RP11-885B4.2,
PFN1P4, RPL23AP11, RP11-213G2.1, RP11-586K12.13, GLUD1P2, PGBD4P3, UPK1A, CCDC196, RP11-307N16.6, RPS10P14, PARP4P3, SI, RPL13P6, ARHGEF38, BMS1P7, XX-FW81066F1.2, LDC1P, ENPP7P1, RP11-403F21.4, RP11-157F24.1, LRRC7, RP3-511B24.5, TMEM238L, INHCAP, AC016582.2,
OR2A4, RP11-58C22.1, AC005779.2, RPS21P4, DUXAP8, ANKRD62P1, CFAP47, SMURF2P1, CTXN2, ACSM5P1, RP11-64D22.5, RP11-1223D19.2, RP11-55J15.2, RNASE3, ANOS2P, RP11-1223D19.1, VSTM2A, NDP, RUNDC3A, BRINP3, GCSHP3, AP005242.1, UBE2Q2P11, RP11-407P15.1, AC007389.1,
CDH9, TMEM132D, LMAN1L, FKBP4, AGAP13P, RNY4P13, RP11-204M4.2, KCNC2, NBPF7P, RP11-848G14.2, E2F4, RP11-77K12.5, SRP54-AS1, RP11-727A23.1, RP11-741G21.1, RFPL2, LCT, RP11-402G3.3, RP11-697N18.3, ACSM4, PRSS51, PFN1P6, TRPV5, RPL7P42, CCDC150P1

Transcription factor: NKX2-2 (NK2 homeobox 2)
